# RECOMBINANT C5A

Organism: Homo sapiens
Source: Harmonizome dataset DGIdb Drug Targets 2026
Set type: drug
Association: protein-drug associations by data aggregation and curation
Measurement: association by data aggregation

Genes (8):
CPB2, F8, NT5E, ITGB2, BAX, BCL2, MAPK14, PIK3CG

Link: https://dgidb.org/results?searchType=drug&searchTerms=RECOMBINANT C5A
